# CEBPA

Organism: Homo sapiens
Source: Harmonizome dataset Pathway Commons Protein-Protein Interactions
Set type: interacting protein
Association: protein-protein associations from low-throughput or high-throughput protein-protein interaction data
Measurement: association by data aggregation

CCAAT/enhancer binding protein (C/EBP), alpha. This intronless gene encodes a transcription factor that contains a basic leucine zipper (bZIP) domain and recognizes the CCAAT motif in the promoters of target genes. The encoded protein functions in homodimers and also heterodimers with CCAAT/enhancer-binding proteins beta and gamma. Activity of this protein can modulate the expression of genes involved in cell cycle regulation as well as in body weight homeostasis. Mutation of this gene is associated with acute myeloid leukemia. The use of alternative in-frame non-AUG (GUG) and AUG start codons results in protein isoforms with different lengths. Differential translation initiation is mediated by an out-of-frame, upstream open reading frame which is located between the GUG and the first AUG start codons. [provided by RefSeq, Dec 2013] (NCBI Entrez Gene Database, 1050)

Genes (114):
ACTN1, AK5, AKAP9, AR, ASXL1, ATF2, ATF3, ATF4, ATF5, ATF7, BATF, BATF2, BATF3, BHLHE41, C1QBP, CAPN2, CDK2, CDK4, CDKN1A, CDKN3, CDX1, CEBPB, CEBPD, CEBPE, CEBPG,
CHD1, CREB5, CREBBP, CTNNB1, DBP, DDIT3, E2F4, EDF1, ELAVL1, EP300, ESR1, EWSR1, FOS, FOSL1, FUT1, GATA2, GFAP, GRIN3A, GSK3B, HDAC1, HDAC2, HNF1A, HNF4A, HNRNPC, JUN,
KAT5, MACF1, MAF, MAPK1, MAPK3, MAPK8, MAX, MCM5, MNT, MPP2, MRTO4, MSX2, MTA1, MYC, NAA16, NCOA6, NFATC4, NFYA, NR3C1, PARP1, PGAM1, PIAS1, PKN2, POLR1E, RAB34,
RANBP2, RARA, RARB, RASGRF1, RB1, RBL1, RFC1, RPGRIP1, RUNX1, SFPQ, SKP2, SLC25A11, SMAD3, SMAD4, SMARCA2, SMARCA4, SMC1A, SOX10, SOX8, SP110, SPI1, SPTBN1, SRA1, SUMO2, SUMO3,
TFDP1, TGFB2, TRA2B, UBC, UBE3A, UBTF, VDR, VPS72, XRCC5, XRCC6, YY1AP1, ZBTB16, ZEB2, ZNF45

Link: http://www.ncbi.nlm.nih.gov/gene/1050
